Organism: Homo sapiens
Source: Harmonizome dataset PFOCR Pathway Figure Associations 2024
Set type: pathway
Association: protein-pathway associations extracted from figures in published literature
Measurement: association by literature curation

Genes (7):
- SMAD3 (SMAD family member 3)
- SMAD7 (SMAD family member 7)
- CP (ceruloplasmin)
- SMAD2 (SMAD family member 2)
- SMAD4 (SMAD family member 4)
- SMAD6 (SMAD family member 6)
- TF (transferrin)

Set: PMC2364238__F1
SMAD4 is a predictive marker for 5-fluorouracil-based chemotherapy in patients with colorectal cancer. (Pathway Figure Optical Character Recognition, )
Study: PMC2364238
Link: https://pfocr.wikipathways.org/figures/PMC2364238__F1.html
